Disease: ossification of the posterior longitudinal ligament of spine
Species: Xenopus tropicalis
Database: Alliance of Genome Resources disease annotations
Description: A connective tissue disease characterized by ectopic ossification of the posterior longitudinal spinal ligament resulting in spinal cord compression, myelopathy and hyperreflexia.
Identifier: DOID:0060887
Synonyms: OPLL
Parent terms: is a Ossification of Posterior Longitudinal Ligament
Evidence codes: IEA electronic annotation

Associated genes (2):
- bmp4 (bone morphogenetic protein 4): implicated via orthology, IEA based on BMP4 (Hsa)
- enpp1 (ectonucleotide pyrophosphatase/phosphodiesterase 1): implicated via orthology, IEA based on Enpp1 (Mmu); IEA based on ENPP1 (Hsa)
